Set: KYSE410
Species: Homo sapiens
Database: Harmonizome dataset CCLE Cell Line Gene Mutation Profiles
Description: disease: carcinoma, squamous cell (Cell Line Ontology, CLO_0007133)
Set type: cell line
Association: gene-cell line associations by mutation of gene in cell line
Measurement: gene mutation by hybrid capture sequencing

Genes (126):
- AAK1 (AP2 associated kinase 1)
- ABL1 (ABL proto-oncogene 1, non-receptor tyrosine kinase)
- ADAM28 (ADAM metallopeptidase domain 28)
- ADAMTSL3 (ADAMTS like 3)
- ADGRG4 (adhesion G protein-coupled receptor G4)
- AKAP12 (A-kinase anchoring protein 12)
- ALPK2 (alpha kinase 2)
- APBB1IP (amyloid beta precursor protein binding family B member 1 interacting protein)
- APC (APC regulator of Wnt signaling pathway)
- ARFGEF1 (ARF guanine nucleotide exchange factor 1)
- ARNT (aryl hydrocarbon receptor nuclear translocator)
- ATM (ATM serine/threonine kinase)
- ATP8B1 (ATPase phospholipid transporting 8B1)
- ATR (ATR checkpoint kinase)
- AURKC (aurora kinase C)
- BCR (BCR activator of RhoGEF and GTPase)
- BICRA (BRD4 interacting chromatin remodeling complex associated protein)
- BRD3 (bromodomain containing 3)
- C1QTNF12 (C1q and TNF related 12)
- CACNB2 (calcium voltage-gated channel auxiliary subunit beta 2)
- CBL (Cbl proto-oncogene)
- CDC42BPA (CDC42 binding protein kinase alpha)
- CDK11B (cyclin dependent kinase 11B)
- CDK15 (cyclin dependent kinase 15)
- CLTC (clathrin heavy chain)
- CLTCL1 (clathrin heavy chain like 1)
- CNTN1 (contactin 1)
- CREB3L2 (cAMP responsive element binding protein 3 like 2)
- DACH1 (dachshund family transcription factor 1)
- DGKB (diacylglycerol kinase beta)
- DLC1 (DLC1 Rho GTPase activating protein)
- DYRK1A (dual specificity tyrosine phosphorylation regulated kinase 1A)
- DYRK3 (dual specificity tyrosine phosphorylation regulated kinase 3)
- EPHA4 (EPH receptor A4)
- EPHA6 (EPH receptor A6)
- EPHB2 (EPH receptor B2)
- FANCC (FA complementation group C)
- FGFR3 (fibroblast growth factor receptor 3)
- FLI1 (Fli-1 proto-oncogene, ETS transcription factor)
- FLNC (filamin C)
- FN1 (fibronectin 1)
- FNBP1 (formin binding protein 1)
- FNTA (farnesyltransferase, CAAX box, subunit alpha)
- GLI3 (GLI family zinc finger 3)
- GRB2 (growth factor receptor bound protein 2)
- GRIA3 (glutamate ionotropic receptor AMPA type subunit 3)
- GRIN2B (glutamate ionotropic receptor NMDA type subunit 2B)
- GUCY2C (guanylate cyclase 2C)
- HIF1A (hypoxia inducible factor 1 subunit alpha)
- HNF1A (HNF1 homeobox A)
- HNF1B (HNF1 homeobox B)
- HSPB8 (heat shock protein family B (small) member 8)
- ILK (integrin linked kinase)
- ITPR2 (inositol 1,4,5-trisphosphate receptor type 2)
- KLK7 (kallikrein related peptidase 7)
- KMT2C (lysine methyltransferase 2C)
- KRAS (KRas proto-oncogene, GTPase)
- LATS2 (large tumor suppressor kinase 2)
- LRRK2 (leucine rich repeat kinase 2)
- MAF (MAF bZIP transcription factor)
- MAML3 (mastermind like transcriptional coactivator 3)
- MAP2K1 (mitogen-activated protein kinase kinase 1)
- MAP3K14 (mitogen-activated protein kinase kinase kinase 14)
- MAP3K5 (mitogen-activated protein kinase kinase kinase 5)
- MAPK10 (mitogen-activated protein kinase 10)
- MAPK12 (mitogen-activated protein kinase 12)
- MAPK14 (mitogen-activated protein kinase 14)
- MAST1 (microtubule associated serine/threonine kinase 1)
- MDM4 (MDM4 regulator of p53)
- MECOM (MDS1 and EVI1 complex locus)
- MTOR (mechanistic target of rapamycin kinase)
- MUSK (muscle associated receptor tyrosine kinase)
- MYH1 (myosin heavy chain 1)
- MYLK3 (myosin light chain kinase 3)
- MYO18B (myosin XVIIIB)
- MYO3A (myosin IIIA)
- NCAM1 (neural cell adhesion molecule 1)
- NEK3 (NIMA related kinase 3)
- NOTCH4 (notch receptor 4)
- NPAP1 (nuclear pore associated protein 1)
- NPM1 (nucleophosmin 1)
- NPR1 (natriuretic peptide receptor 1)
- NPRL2 (NPR2 like, GATOR1 complex subunit)
- NR1H2 (nuclear receptor subfamily 1 group H member 2)
- NSD3 (nuclear receptor binding SET domain protein 3)
- PALB2 (partner and localizer of BRCA2)
- PATZ1 (POZ/BTB and AT hook containing zinc finger 1)
- PAX3 (paired box 3)
- PCDH15 (protocadherin related 15)
- PGGT1B (protein geranylgeranyltransferase type I subunit beta)
- PGR (progesterone receptor)
- PIK3C2G (phosphatidylinositol-4-phosphate 3-kinase catalytic subunit type 2 gamma)
- PREX2 (phosphatidylinositol-3,4,5-trisphosphate dependent Rac exchange factor 2)
- PRKCA (protein kinase C alpha)
- PRKDC (protein kinase, DNA-activated, catalytic subunit)
- PRKG1 (protein kinase cGMP-dependent 1)
- PTPRT (protein tyrosine phosphatase receptor type T)
- PXDN (peroxidasin)
- RECQL4 (RecQ like helicase 4)
- RGS22 (regulator of G protein signaling 22)
- RNASEL (ribonuclease L)
- SMARCA4 (SWI/SNF related BAF chromatin remodeling complex subunit ATPase 4)
- SNX19 (sorting nexin 19)
- SOCS3 (suppressor of cytokine signaling 3)
- SORL1 (sortilin related receptor 1)
- STK31 (serine/threonine kinase 31)
- STRADA (STE20 related adaptor alpha)
- TAF1L (TATA-box binding protein associated factor 1 like)
- TBX22 (T-box transcription factor 22)
- TENM1 (teneurin transmembrane protein 1)
- TET2 (tet methylcytosine dioxygenase 2)
- TLR7 (toll like receptor 7)
- TMEM123 (transmembrane protein 123)
- TP53 (tumor protein p53)
- TRAF6 (TNF receptor associated factor 6)
- TRIM33 (tripartite motif containing 33)
- TSHR (thyroid stimulating hormone receptor)
- TSSK3 (testis specific serine kinase 3)
- TTN (titin)
- UBR5 (ubiquitin protein ligase E3 component n-recognin 5)
- ULK4 (unc-51 like kinase 4)
- USP6 (ubiquitin specific peptidase 6)
- VEGFC (vascular endothelial growth factor C)
- WIF1 (Wnt inhibitory factor 1)
- WNK4 (WNK lysine deficient protein kinase 4)
- ZNF521 (zinc finger protein 521)
